PMC7411791 F1
Homo sapiens, Enrichr library PFOCR Pathways 2023

Study: PMC7411791
Set type: genes read from a pathway figure of a published paper
Resource: https://pfocr.wikipathways.org/

Genes (14):
AK1, IRAK1, IRAK4, IRF3, IRF7, MYD88, RIPK1, TBK1, TLR3, TLR4, TLR7, TLR8, TRAF3, TRAF6
